Organism: Bos taurus
Source: Gene Ontology annotations
Aspect: biological process
Evidence codes: IEA electronic annotation; ISS sequence or structural similarity

Genes annotated directly (2):
- HPSE (heparanase): involved in, IEA
- PKP3 (plakophilin 3): involved in, ISS

Further genes annotated to more specific terms (4):
FERMT1, TGFB2, TRADD, WNT5A

GO term: regulation of hair follicle development
Any process that modulates the frequency, rate or extent of hair follicle development.
Identifier: GO:0051797
Parent terms: is a regulation of hair cycle; is a regulation of multicellular organismal development
Regulates: regulates hair follicle development
Child terms with annotated genes: positive regulation of hair follicle development (4); negative regulation of hair follicle development (1)
